# Imerslund-Grasbeck syndrome ORPHA:35858

Organism: Homo sapiens
Source: Enrichr library Orphanet Augmented 2021
Set type: genes associated with a disease
Resource: http://www.orphadata.org/

Genes (102):
- ACSL5 (acyl-CoA synthetase long chain family member 5)
- ACY3 (aminoacylase 3)
- AKNA (AT-hook transcription factor)
- ALDOB (aldolase, fructose-bisphosphate B)
- AMN (amnion associated transmembrane protein)
- ANO9 (anoctamin 9)
- BTN3A1 (butyrophilin subfamily 3 member A1)
- BTN3A3 (butyrophilin subfamily 3 member A3)
- BTNL8 (butyrophilin like 8)
- CASP10 (caspase 10)
- CCR9 (C-C motif chemokine receptor 9)
- CD2 (CD2 molecule)
- CD247 (CD247 molecule)
- CD3D (CD3 delta subunit of T-cell receptor complex)
- CD3E (CD3 epsilon subunit of T-cell receptor complex)
- CD5 (CD5 molecule)
- CD6 (CD6 molecule)
- CD7 (CD7 molecule)
- CD8B (CD8 subunit beta)
- CD96 (CD96 molecule)
- CDHR2 (cadherin related family member 2)
- CDHR5 (cadherin related family member 5)
- CEACAM1 (CEA cell adhesion molecule 1)
- CIITA (class II major histocompatibility complex transactivator)
- CUBN (cubilin)
- CYP2D6 (cytochrome P450 family 2 subfamily D member 6 (gene/pseudogene))
- DNAH1 (dynein axonemal heavy chain 1)
- EDAR (ectodysplasin A receptor)
- FCGBP (Fc gamma binding protein)
- FCGRT (Fc gamma receptor and transporter)
- FCRL3 (Fc receptor like 3)
- FUT6 (fucosyltransferase 6)
- GLYCTK (glycerate kinase)
- GPA33 (glycoprotein A33)
- GPR35 (G protein-coupled receptor 35)
- GSDMB (gasdermin B)
- GSDMD (gasdermin D)
- GZMA (granzyme A)
- GZMK (granzyme K)
- GZMM (granzyme M)
- HKDC1 (hexokinase domain containing 1)
- ICOS (inducible T cell costimulator)
- IGHA1 (immunoglobulin heavy constant alpha 1)
- IGHA2 (immunoglobulin heavy constant alpha 2 (A2m marker))
- IGHG2 (immunoglobulin heavy constant gamma 2 (G2m marker))
- IGHM (immunoglobulin heavy constant mu)
- IGKC (immunoglobulin kappa constant)
- IGLC1 (immunoglobulin lambda constant 1)
- IGLC2 (immunoglobulin lambda constant 2)
- IGLC3 (immunoglobulin lambda constant 3 (Kern-Oz+ marker))
- IGLL5 (immunoglobulin lambda like polypeptide 5)
- IQCN (IQ motif containing N)
- IRF1 (interferon regulatory factor 1)
- ITK (IL2 inducible T cell kinase)
- JAML (junction adhesion molecule like)
- KLRB1 (killer cell lectin like receptor B1)
- KRT72 (keratin 72)
- LGALS2 (galectin 2)
- LTB (lymphotoxin beta)
- LTK (leukocyte receptor tyrosine kinase)
- LY75 (lymphocyte antigen 75)
- LYZ (lysozyme)
- MGAM (maltase-glucoamylase)
- MUC20 (mucin 20, cell surface associated)
- MYO15B (myosin XVB)
- MYO1A (myosin IA)
- MYO7B (myosin VIIB)
- NHERF4 (NHERF family PDZ scaffold protein 4)
- NLRC3 (NLR family CARD domain containing 3)
- NLRP6 (NLR family pyrin domain containing 6)
- PGGHG (protein-glucosylgalactosylhydroxylysine glucosidase)
- PHYKPL (5-phosphohydroxy-L-lysine phospho-lyase)
- PLEKHM1P1 (pleckstrin homology and RUN domain containing M1 pseudogene 1)
- PRAP1 (proline rich acidic protein 1)
- REG4 (regenerating family member 4)
- RIPK3 (receptor interacting serine/threonine kinase 3)
- SCML4 (Scm polycomb group protein like 4)
- SIRPG (signal regulatory protein gamma)
- SLC13A2 (solute carrier family 13 member 2)
- SLC23A1 (solute carrier family 23 member 1)
- SLC39A5 (solute carrier family 39 member 5)
- SLC3A1 (solute carrier family 3 member 1)
- SLC5A10 (solute carrier family 5 member 10)
- SLC5A9 (solute carrier family 5 member 9)
- SLC7A9 (solute carrier family 7 member 9)
- SMIM24 (small integral membrane protein 24)
- SPOCK2 (SPARC (osteonectin), cwcv and kazal like domains proteoglycan 2)
- TBC1D10C (TBC1 domain family member 10C)
- TCF7 (transcription factor 7)
- TEP1 (telomerase associated protein 1)
- TLDC2 (TBC/LysM-associated domain containing 2)
- TNFRSF14 (TNF receptor superfamily member 14)
- TRAC (T cell receptor alpha constant)
- TRBC1 (T cell receptor beta constant 1)
- TTC22 (tetratricopeptide repeat domain 22)
- UBA7 (ubiquitin like modifier activating enzyme 7)
- UBASH3A (ubiquitin associated and SH3 domain containing A)
- UGT2A3 (UDP glucuronosyltransferase family 2 member A3)
- UNC5CL (unc-5 family C-terminal like)
- VILL (villin like)
- XPNPEP2 (X-prolyl aminopeptidase 2)
- ZAP70 (zeta chain of T cell receptor associated protein kinase 70)
